Gene list: Disease
Organism: Homo sapiens
Source: Harmonizome dataset DISEASES Curated Gene-Disease Association Evidence Scores 2025 (part 2 of 2)
Set type: disease
Association: gene-disease associations by integrating evidence from manual literature curation
Measurement: association by literature curation
A disease is a disposition that describes states of disease associated with a particular sample and/or organism. (Experimental Factor Ontology, EFO_0000408)

Genes, continued:
ROR1, KPNA3, B4GALT1, B4GALT7, TRRAP, CYP19A1, ZMYND10, ZMYND11, HSPB3, HSPB1, HSPB8, IREB2, TAF1, ALG9, FNIP1, PDCD4, PDCD1, ARFGEF1, RAB39B, FIGLA, RPIA, PRNP, LSS, PRSS56, MPV17,
PISD, VAPB, FOXO1, IFIH1, WDR45B, WDR73, WDR72, MCF2, PRPF8, PRPF3, PRPF4, PRPF6, CDON, PRKG1, PDGFRB, PDGFRA, AGRP, AGRN, RUFY3, AGR2, TRIM24, TRIM27, GNPAT, DNAJC27, B4GAT1,
BAG3, BAG5, ATXN10, TMPO, KANK2, ABHD5, AGO1, FZD5, AMFR, PPCS, PTGDR, WDFY3, MECR, AK2, AK1, TBCD, MME, SLC24A4, SLC24A1, IMPDH1, EXOSC8, EXOSC9, BCKDK, EXOSC2, EXOSC3,
EXOSC1, TULP1, LPAR6, SPECC1, LIMS2, PCYT1A, RGR, TNRC6A, ARHGEF9, COCH, CDH2, UFM1, POU3F4, PARN, EPO, SEMA7A, DDX6, SCN3A, SCN3B, IPO8, RAB8A, PLOD2, PLOD1, NR2E3, JPH2,
PIK3C2A, PRKRA, CEP78, SLC30A10, ROM1, FITM2, GREB1L, ASIP, FUT8, PEX11B, PAFAH1B1, NOP56, ETS2, ETS1, MGAT2, TRAPPC2L, GNPTAB, IRF2BPL, SHMT2, PPFIBP1, JUN, JUP, RHBDF2, ATL3, ATL1,
SLC5A5, AP4E1, TSEN34, CCDC28B, FSTL3, KCTD11, IGHMBP2, GSK3A, GSK3B, RNF220, FGF13, FGF12, FGF10, FGF17, FGF14, KCNJ13, KCNJ11, KCNJ10, TMX2, VAC14, PUM1, NHS, RHAG, CHAT, ATP6V0C,
COL5A2, COL5A1, LAMP2, DUT, ASAH1, CETP, NCAPH, TRPM4, TRPM7, TRPM1, TRPM3, BCAS4, BCAS3, GALNT11, LIMK1, AFG3L2, CACNA2D2, PIK3R5, SLC51A, REEP1, REEP2, REEP6, ARL6IP1, FER, FES,
MAPK8IP1, SEC31A, PDGFB, LONP1, PDGFD, DUOXA2, SPTLC2, SPTLC1, KCNH5, KCNH1, KCNH2, NUP133, NDUFAF5, SZT2, TIMM50, FOXP3, MYCN, TK2, DNAJB2, CIB2, MFN2, SVIL, CLCNKA, CLCNKB, CYP7B1,
RRAS2, C10orf90, AGBL5, GPNMB, SLC7A6OS, MSH4, AGPAT2, FOXO3, FOXO4, CCNF, CCNO, INVS, MEGF8, OTOGL, AP4M1, SDHA, SMG8, LHB, GABRG2, TGM6, MKKS, DNAJB6, GRIK2, RAB28, SGSH,
PPP1R3A, INPP5E, INPP5K, VPS37A, COL12A1, CAST, CASR, ADAM22, SASS6, SSX2, USH2A, SSX1, PYGL, PYGM, PMS1, PMS2, SLC19A2, SLC19A1, PGM1, RPL35A, BCAP31, VPS35, KCTD7, KCTD6, BRAF,
ZFYVE19, TARDBP, IFT54, CDAN1, TSC1, CPOX, ALG11, ALG12, ALG13, ALG14, AHSG, PFN1, AMACR, EGLN1, DNAH1, DNAH7, DNAH5, DNAH9, HSD17B10, GNB4, GNB3, RP1, RP2, RP9, ADGRV1,
CLN5, CLN3, CLN8, HRAS, DTNBP1, CDC14A, GPR179, MEIOB, UCHL1, ZNF408, FLNC, SETD1A, SETD1B, LETM1, RAB7A, EFEMP1, APLP1, DCAF17, WARS2, TRMT10A, MYOZ2, TCF12, POLG, POLH, PRC1,
EPS15, PRCC, PRCD, POPDC3, LPL, LPA, CRELD1, GALNT2, KIF14, KIF12, NLRP3, PSEN2, PSEN1, NAGLU, KIF1A, KIF1B, KIF1C, LOXL1, LOXL3, LAS1L, SLC25A22, COPB1, COPB2, MKS1, SNX14,
SNX10, NEUROD2, NEUROD1, NEFL, NEFH, CORIN, MSRB3, PPIP5K2, OTX2, STAG2, HMGA2, PLS1, APOA1, SPARC, DBT, TCF4, TCF3, PPP5C, AMPD2, TET2, PRDX3, PITX2, PITX3, AXIN1, CSTB,
CD38, APCDD1, TOPORS, ORMDL3, CD3D, GALT, SORD, GALC, CSNK2B, ALDH1A3, EYA4, SMARCB1, PIEZO1, MAFA, MAFB, RBP3, RBP4, TSC2, RHOA, POLR1A, POLR1C, GRM6, GRM7, GRM1, EIF2S3,
TMEM222, TWIST1, DHTKD1, DHRSX, TPO, TPR, SNAI2, HRG, ECHS1, AMELX, CDKAL1, SET, ELMOD3, TSHR, ITPA, MAP3K8, DEAF1, MARVELD2, SETD2, RRM2B, TP53, FARS2, MAST3, FARSB, LCK,
PITRM1, FAM161A, FGF8, FGF6, FGF5, FGF4, FGF3, SDC1, SDC2, SDC3, SGCG, SGCE, SGCD, SGCB, SGCA, CNTN2, LEP, IDH3B, DGKE, RTEL1, IQCB1, TECTA, BLOC1S5, BLOC1S3, EMC1,
COL2A1, AARS2, EXOC2, EXOC7, EXOC8, ANK1, ANK2, TSPEAR, CENPF, CENPE, NET1, DHX38, MYO9A, ARSK, NR4A2, NR4A3, ABCC1, DNAH11, EPHB2, ANG, RYR2, SH3GL1, SLC10A7, DCLRE1B, P4HB,
SPAG1, TENM3, GAD1, P4HTM, OSMR, CFAP53, MANF, SPTSSA, CBL, PRDM8, HIC1, CLN6, HFM1, ABCA7, ABCA4, ABCA2, ABCA1, CIZ1, SCN8A, TNFSF4, GMPPB, MAS1, RAD51, TPP1, MYL4,
MYL2, MYL3, SPTB, MYLK, SUMF1, SURF1, STK36, DNAAF2, DNAAF3, DNAAF5, CHRNB1, CHRNB2, CLEC16A, CRYAA, MAP2K2, MAP2K1, CSNK2A3, AIPL1, GYS1, GYS2, ETV1, ETV6, SNF8, HMX1, PRPS1,
SPR, SP6, ATP2A2, THSD4, GRN, ATP1A3, ATP1A2, ATP1A1, XPA, KISS1R, TMC1, RSPH3, RSPH1, ZAP70, VCL, VCP, CPLX1, PBX1, TUBG1, CLCN3, CLCN2, CLCN7, CLCN6, NPTX1, MYO1F,
BCR, NEMF, TRNT1, TBC1D3, WRAP53, SLC39A13, SLC39A14, BMP4, BMP1, RASSF1, RASSF5, CHD2, CHD5, CHD7, CAP2, TTC8, PRDM16, PRDM12, PRDM13, AVP, MPI, MCPH1, GRIN2B, GRIN2A, GRIN2D,
SBF1, SBF2, DBN1, CDC73, NFU1, ATOH1, LIMD1, IL2RA, ZFYVE27, ZFYVE26, IL2RG, CDK19, SLC37A4, BFSP2, BFSP1, MMP21, MMP20, TSFM, TUFT1, FN1, RHO, COLQ, KRT74, KRT71, TBC1D4,
AFF1, PEX26, TIMM8A, GNAS, GNAL, CRYGS, CRYGB, CRYGC, CRYGD, NMNAT1, PLEKHM1, ROGDI, SLC44A1, SLC44A4, C1S, C1R, COQ7, COQ2, HBB, HBZ, RNF2, RFX6, EPM2A, XPNPEP3, GNRHR,
HYDIN, IDUA, GNRH1, LEMD2, NAPB, GPATCH3, LGR6, CDKN1B, FOXJ1, SLC35B2, RPGR, SEC24D, SHH, STX5, STX4, LGI1, LRSAM1, GNPTG, KIF2A, BRCA1, BRCA2, KIF23, CCDC39, NECAP1, GTPBP3,
KLHL24, CX3CR1, MAGED2, ATP8B1, SMC1A, NEB, MTHFS, DTNA, DDOST, MCOLN1, F2, F9, CRIPT, ERLIN1, ERLIN2, PLP1, CPSF3, APOBR, TTLL5, DAB2IP, MCC, MDM2, WWTR1, CRX, CRK,
RTN4IP1, CR2, ASPSCR1, GPD1L, C14orf39, KCNE2, KCNE3, KCNE1, KCNE5, GLIS2, GLIS3, G6PD, SERPINF1, CIT, ZNF320, SPNS2, RAB23, PPP2R3C, LEFTY2, PIGP, TMEM216, COX10, COX15, BET1, TPM3,
TPM2, TPM1, ETFA, TGFBR2, TGFBR1, ETFB, TJP2, TUB, TOR1A, PERP, PNKP, PNKD, GNAO1, SLC3A1, CTDP1, PLAG1, RDH11, RDH12, NALCN, TDRD7, MBTPS2, EIF4G1, CD151, USP53, ASCC1,
CACNB2, CACNB4, B3GALNT2, KIF20B, KIF20A, RPL3L, GNAT1, RPL35, BUB1B, GPI, B3GALT6, ANKS6, GUCY2D, INS, GFPT1, EPS8, CYP1B1, ARSG, IRS4, IRS1, CA2, CA4, RAPSN, TRPV4, TRPV3,
FGFR2, FGFR3, FGFR1, AVPR2, NAA10, NRROS, UBE2T, COXFA4, NT5C2, MNS1, C9orf72, OTUD6B, UNC45B, ESPN, ARHGEF12, ARHGEF18, SLC39A8, RET, REL, SP7, SCAF4, TMEM63A, TMEM63C, CAD, COA7,
SEPSECS, ARSA, ARSB, HEXA, HEXB, RBMX, AKIP1, FBLN5, CYLD, SCN5A, TGFB2, TGFB3, VAMP1, TGFBI, VRK1, LIM2, CEP19, FBXO7, TAL1, TAL2, WASF1, YWHAZ, GOSR2, LZTFL1, FLII,
FLI1, NPRL3, NPRL2, SIRT2, SIRT6, SIRT4, NAGA, CARTPT, MFAP5, OFD1, SNAP25, LITAF, SNAP29, TNFSF11, CCT5, STAG3, ASPA, CIITA, C1GALT1C1, LDLRAP1, WNK1, ATN1, RPE65, SNX3, PHKG2,
FANCD2, GABRA5, GABRA1, GABRA3, GABRA2, GRIA2, DOCK4, MED11, TLX1, MUSK, SLC30A8, EML1, RSPO1, APTX, RAF1, DRAM2, BCL7B, CLCC1, KMT2B, KMT2A, ESRRB, ASB10, LRPPRC, NSMF, MACF1,
DENND5A, TNC, GCSH, GUF1, PML, CEP152, CHGB, GDNF, CYP2U1, FKTN, AP3D1, OLIG2, GFAP, TCL1B, TCL1A, PRL, PRX, HSD3B7, ADAM33, PLCH1, VEZF1, NUDT2, MEF2C, APOA4, APOA2,
NPSR1, ARHGAP36, CACNA1H, CACNA1A, CACNA1B, CACNA1C, CACNA1D, CACNA1E, CACNA1F, TTN, PAX5, PAX4, PAX7, PAX6, PAX3, PAX8, DSG2, DSG4, KCNJ2, KCNJ1, KCNJ6, KCNJ5, PEX19, PEX10, PEX13,
PEX14, PEX16, FYRD1, DCUN1D1, IL17RD, HBA1, UCP1, SCAPER, UCP3, REPS1, ALS2, LRRC56, FAM3C, OSBPL2, TUBB4B, TUBB4A, DCDC2, SS18, LMO1, LMO2, GJB1, GJB3, GJB2, GJB4, PSMC3,
IFT172, TMEM175, WT1, EDEM3, HCCS, AGTPBP1, NME5, NME8, FREM1, EPB42, EPB41, MATR3, TIAM1, CPT1C, MCM2, SQSTM1, DRC2, SLC25A46, PDZD7, NRAS, UMOD, PACS2, TREX1, AMTN, FDXR,
DSTYK, GSX2, NF2, NF1, BLK, ATXN7, ATXN2, ATXN3, ATXN1, LEPR, AZGP1, SCARB2, MYBPC3, TRPC3, SPRY4, AMBRA1, DYNC1H1, VPS11, TCF7L2, GBF1, LAMC2, TCHP, MDH2, TERT, GRXCR2,
CASP2, AKT1, AKT2, PKD1L1, KRT25, HYAL1, ASPM, NCF2, NCF1, NCF4, ABHD16A, UNC13D, KCNB1, DEGS1, CNTNAP2, IRAK3, CEP290, GABBR2, SOX18, TNNT2, SOX10, C4A, FTO, GPR156, TMEM151A,
MITF, RTN2, HGF, PKP2, EYS, WFS1, RAB10, TNNI3, SUZ12, TMEM240, PITPNM3, TP53RK, SEC23B, PDYN, LRTOMT, TMTC4, TMTC3, RAX, GAN, GAL, GAA, SCO2, UGP2, AP4S1, NBEA,
IFT74, CD164, ZFP57, ADIPOQ, CRB1, CRB2, NRTN, HPDL, ZEB2, HOMER2, C3orf52, PGAM2, EPS8L2, EPS8L3, DPAGT1, KATNB1, HMGCR, NUP54, GCDH, PRICKLE1, PRICKLE2, PRICKLE3, SLC16A11, SLC16A13, SLC16A12,
SPINK5, THAP11, NEK10, ADA, CELF2, TANGO2, MC4R, PPARG, BSND, HEATR3, SYCP2L, IKBKB, DYRK1B, KITLG, PLAGL1, EPAS1, CLU, PNPT1, SEMA6B, INPPL1, SCN2B, SCN2A, PRPF31, XAF1, PALB2,
RPS15A, SIK1, BPGM, ATP11C, ATP11A, LIPH, CCDC88A, SLC26A4, SLC26A5, TRIP4, HTT, ELL, SACK1H, SACK1B, SACK1A, SACK1D, NPM1, NEK1, IYD, AKAP13, TP73, EGFR, JAG2, JAG1, CHRND,
CHRNE, ADAMTS2, ARHGEF5, PROKR2, CDH3, RP1L1, KMT2D, MYO3A, TREM2, RACGAP1, FGD4, MERTK, SMN2, SMN1, SLC5A6, SLC5A7, SLC6A3, SLC6A1, SLC6A6, NEXN, NR1H4, PATZ1, RNF216, RNF213, MED25,
MED27, ENAM, ALDH7A1, YES1, ECT2, KDELR2, ST14, PLEC, GRHL2, GCLC, NR3C1, MYO7A, CSRP3, ATP6V1A, PDE6B, PDE6A, PDE6G, IL11RA, RBM15, MVK, ALK, ALB, RFT1, P3H1, MLLT10,
MLLT11, BCAR1, CD96, SOX2, CFAP74, TSHB, SMARCAD1, ARV1, NPHP3, BAZ1B, ABCC8, ABCC9, ENPP2, ENPP1, FA2H, DNM1, DNM2, RFXAP, CRYAB, SLC33A1, ELF4, LDHA, CFL2, PLEKHG2, PLEKHG5,
FOLR1, SERPINH1, RNF13, COL7A1, TPRN, COL4A6, COL4A5, COL4A4, COL4A3, HLF, VMA22, MCF2L, SIX6, SIX1, SIX3, UQCRC1, FLT3, GJA1, GJA3, GJA5, GJA8, EIF2B4, EIF2B5, EIF2B2, EIF2B3,
EIF2B1, IFT140, CFHR3, CFHR1, CFHR5, FOXL2, SMOC1, SRPX2, NDRG1, NDRG2, CISD2, SRC, EIF2AK3, EIF2AK2, LOX, PIGA, PIGB, PIGF, PIGH, PIGK, PIGN, PIGQ, PIGS, PIGT, PIGU,
BBIP1, NTRK1, NTRK2, NHP2, TPRKB, HNF4A, MLH3, MLH1, CRYM, AKAP9, PCLO, DNAJC5, DNAJC6, DNAJC3, CDK5RAP2, BAX, PMPCB, PMPCA, GUCA1A, GUCA1B, ATM, ANOS1, USH1C, USH1G, KBTBD13,
HBA2, TBX21, TBX20, ERBB4, VPS41, VPS4A, PPP1R15B, KLF11, GBE1, NDUFS2, NDUFS7, GRXCR1, NKX3-1, SNRPE, PRKAG2, PTEN, DNAI1, DNAI2, HINT1, PTTG1, PTTG2, ATP13A2, EEF2, PYCR2, LIPE,
TBP, SLX4, ATP6AP1, ATP6AP2, GABRB2, RALGPS2, CAPN15, CAPN10, MLLT6, MLLT1, MLLT3, SYNJ1, NKX2-1, NKX2-5, UBAP1, PEX1, PEX3, PEX2, PEX5, PEX7, PEX6, GNAI1, POMP, POMC, POMK,
RPS10, RPS17, RPS19, RRAGD, RRAGC, PTPRQ, TINF2, PTPRC, PTPRN, IFT27, DMPK, RNASEH1, BRCC3, WDR36, GIGYF2, CACNA1G, TFPT, TMIE, APCS, LTBP3, LTBP2, APC2, CRAT, SLC25A19, SLC25A13,
CLDN9, FIG4, IRF1, IRF5, ZBTB16, RDX, LCA5, PARK7, GUSB, KIT, TNFRSF17, TNFRSF1A, HPRT1, AMBN, VSX2, IDH3A, RHOBTB2, VIM, AP2M1, DSG1, AKR1D1, DAO, LRP12, BICD2, BBS9,
BBS1, BBS2, BBS5, BBS4, BBS7, AGL, AGK, NIPA1, PIK3CA, MAG, MAF, MAK, COL1A1, HMCN1, NPHP1, NPHP4, SCN4A, PEX12, CD46, TBL1X, TBL1Y, FAR1, IL31RA, PAK1, MFSD2A,
DRC4, GAS2, GAS7, ACTA1, SMARCA2, FYN, FCGR2B, COL6A3, CALCA, CALCB, CUL3, ANXA11, AMHR2, DOLK, ENOSF1, TMEM230, CTU2, MSX2, TMCO1, SUMO4, MIB1, HCN1, HCN2, HCN4, LRIT3,
ZIC3, ZIC1, ING4, ING1, SNIP1, GLS, AIFM1, STYK1, MTMR2, SACS, TACSTD2, TEK, DEPDC5, SCYL1, STXBP1, S1PR2, CDK5, CDK6, PRKCI, PRKCA, PRKCD, PRKCG, RPL15, RPL11, RPL18,
STIL, PHKA1, PHKA2, FGGY, TOP3A, IL6, IL2, DPP10, OXR1, NSF, PARS2, MCF2L2, PI4K2A, NHLRC2, NHLRC1, TLR7, TLR4, TLR5, TFE3, SMCHD1, JAZF1, DGUOK, BCL10, POGLUT1, L1CAM,
IAPP, MYH11, MYH14, FANCF, PDE1C, BMI1, DMXL2, MIP, CBFB, ADAR, SH3TC2, BBS10, BBS12, SNCA, FKRP, CAPRIN1, RUNX1, SLC9A6, SLC9A1, PLCB1, MSMO1, TBX5, A2M, TMEM38B, BDP1,
PRRT2, CFAP45, COG8, COG3, COG2, COG1, COG7, COG6, COG5, COG4, RFWD3, SEMA3A, AR, KCNT1, CREB3L1, RARS2, LECT2, WDPCP, MYOT, MYOC, CNOT1, MYO6, SLC12A5, SLC12A6, SLC12A1,
SLC12A2, DTYMK, DNMBP, ARMS2, ZMYND8, NARS2, GMPS, NOP10, CCR5, CDSN, CDKN2A, THG1L, GSS, GSR, GSN, ATP2B3, ATP2B2, PTPRN2, HSF2BP, IDS, SORL1, GLI2, GLI1, NR0B2, OSGEP,
CELA2A, TACR3, SH2B3, SASH1, THOC1, RECQL4, PHLDB1, POR, ST3GAL3, ST3GAL5, CEP135, BCKDHB, BCKDHA, CHEK2, C9, C3, C2, EXPH5, AP3B1, AP3B2, ABHD12, PTS, ITPR3, ITPR1, SAMD12,
SAMD11, IL7R, PTRHD1, HID1, SETX, PBRM1, DNAL1, FRK, MSH2, MSH5, MSH6, TOE1, MFRP, PNPLA3, PNPLA6, GDF9, GDF3, GDF6, BRMS1, RFXANK, PIM2, SLC35A1, SLC35A2, SLC35A3, ABCB11,
PMP22, BEST1, TNPO3, CFAP52, NCAPD2, NCAPD3, CCDC88C, PYROXD1, LTF, LTK, GYG1, HNF1B, HNF1A, PROM1, SLC41A1, CNGA1, CNGA3, CCDC40, COASY, CDKL5, FBXO28, UNC80, TUBA4A, TOR1AIP1, SYT14,
COL13A1, AIMP2, AIMP1, VPS33B, VPS33A, PICALM, MYC, MYB, MRAP2, SNUPN, LSM11, GATA6, GATA4, GATA1, CCND1, TAF15, NDUFV1, LAMA1, LAMA2, LAMA3, LAMA4, F5, TRIOBP, ARAF, SAMD9L,
PAF1, UNC119, MFSD8, KCND3, KCND2, NCDN, KAT6A, IMPG2, IMPG1, CFC1, SERPINA1, THBS2, GRAP, RAB32, DOK7, PDCD6IP, ACTL6B, PPP2R2B, CEP83, HNRNPDL, MYPN, TOP1, VMA12, FOXC1, SAG,
TMEM43, GCK, PROC, WDR62, SLC25A1, SLC25A4, KIF5A, IARS2, USP48, USP45, ZPR1, RPS7, ADRB3, MCM3AP, RPL27, RPL26, RPL21, ATG7, ATG5, ACSL4, SMPX, HR, TRIM32, TRIM37, DNAJC30,
NEURL1, TMPRSS3, ANO5, ANO3, COL3A1, MYZAP, GRID2, LPIN2, NUP37, SLC1A4, SLC1A2, RSPH4A, CCNL1, SSX2B, SLC2A4, SLC2A1, CEACAM5, CEACAM6, SHQ1, STX1B, KRT83, KRT85, TSEN2, CCDC134, STX11,
SUOX, DPP6, NDUFB11, GOT2, BRAT1, DNAAF1, CEP164, ELOVL4, ELOVL5, CWF19L1, RD3, DUSP6, BMP15, TMEM106B, CNP, SEMA4A, SCN4B, ACTA2, KCNQ4, KCNQ2, KCNQ3, KCNQ1, PLN, HTRA1, HTRA2,
SPI1, ACER3, BNC1, TNNC1, LDB3, LIN9, MYH6, MYH7, MYH9, CADM3, CNNM2, CNNM4, TIA1, ALX4, ZIC2, TBC1D24, CEP85L, STUB1, CAPN3, CAPN1, POMGNT1, POMGNT2, TKFC, CLDN11, CLDN14,
ZNF521, ZNF526, VPS16, BCL11B, RAX2, PIM3, PIM1, POLG2, GM2A, TBCE, PANK2, PANK4, YAP1, TUBGCP2, TUBGCP4, BANP, HPS5, HPS4, HPS6, HPS1, HPS3, NCKIPSD, YIPF5, SPTAN1, RAG2,
RAG1, EFNB1, PI4KB, PI4KA, NHLH2, KY, USP4, USP6, USP7, TNFRSF11A, TGIF1, BGN, ETFDH, MYO5B, OTOA, OTOF, OTOG, STAT4, STAT3, PLG, ALDOA, ARX, GIPC1, FZR1, VCAN,
SLC7A14, WASHC5, TWNK, GSDME, NSD3, MRTFA, KIFBP, WARS1, MESD, CARS1, NAXE, AARS1, YARS1, SPART, NSD2, MARS1, PLPBP, QARS1, GET3, NARS1, EPRS1, HARS1, KARS1, LNPK, SARS1,
ELP1, NAXD, COQ8A, AFDN, PRUNE1, CAVIN3, HIKESHI, PTPA, RARS1, B3GLCT, ANGPTL8, DNAAF4, GON7, CFAP298, RIPOR2, CAVIN1, SELENON, TENT5A, RETREG1, TSPOAP1, MARCHF6, RUBCN, SELENOI, KNL1, CRPPA,
RXYLT1, FCSK, CYBC1, GARS1, AOPEP, NOTCH2NLA, ATP5MC3, VARS1, LARGE1, CCN4, WHRN, MINAR2, VPS50, CFAP300, PRKN, TLCD3B, PCARE, ODAPH, PJVK, ACP4, NOTCH2NLC, APP, APOE, C1QB, SAA2,
SAA1, CST3, DYSF, C1QC, C1QA, TTR, KRT1, KRT5, KRT14, ACTB, LGALS7, ACTG1
